carboxy-terminal domain protein kinase complex
Drosophila melanogaster, Gene Ontology annotations

A protein complex that phosphorylates amino acid residues of RNA polymerase II C-terminal domain repeats; phosphorylation occurs mainly on Ser2 and Ser5.

Identifier: GO:0032806
Synonyms: CTDK complex
Parent terms: is a nuclear protein-containing complex; is a serine/threonine protein kinase complex
Child terms with annotated genes: transcription factor TFIIH holo complex (10); cyclin/CDK positive transcription elongation factor complex (4)
Aspect: cellular component
Evidence codes: IDA direct assay

Genes annotated directly (3):
- CycH (Cyclin H): part of, IDA PMID:11447116
- Mat1 (Menage a trois 1): part of, IDA PMID:11447116
- Cdk7 (Cyclin-dependent kinase 7): part of, IDA PMID:11447116

Further genes annotated to more specific terms (11):
- Cdk12 (Cyclin-dependent kinase 12)
- Cdk9 (Cyclin-dependent kinase 9)
- CycK (Cyclin K)
- CycT (Cyclin T)
- hay (haywire)
- mrn (marionette)
- Ssl1 (Suppressor of stem-loop mutation)
- Tfb1 (Transcription factor B1)
- Tfb4 (Transcription factor B4)
- Tfb5 (Transcription factor B5)
- Xpd (Xeroderma pigmentosum D)
